Set: iodoacetamide BOSS
Species: Homo sapiens
Database: Enrichr library DSigDB
Set type: genes related to a drug: targets, kinase assay hits, perturbation signatures and literature links
Resource: http://tanlab.ucdenver.edu/DSigDB/DSigDBv1.0/

Genes (22):
ALB ALDH1A1 ALOX15 CTSH CYP1A2 CYP3A4 EHMT2 GLA HLP HSD17B10 IL6 INS KAT2A KDM4E MPHOSPH8 MPO PRSS3 RGS4 THPO TP53 USP2 VDR
